# positive regulation of antimicrobial peptide biosynthetic process (GO:0002807)

Organism: Drosophila melanogaster
Source: FlyEnrichr library GO Biological Process 2018
Set type: genes annotated to a Gene Ontology biological process

Genes (19):
- PGRP-LC (Peptidoglycan recognition protein LC)
- Rel (Relish)
- key (kenny)
- cad (caudal)
- imd (immune deficiency)
- Fadd (Fas-associated death domain)
- Dif (Dorsal-related immunity factor)
- Ntf-2 (Nuclear transport factor-2)
- Tehao (tehao)
- psh (persephone)
- Tak1 (TGF-beta activated kinase 1)
- spz (spatzle)
- cact (cactus)
- IKKbeta (I-kappaB kinase beta)
- Tl (Toll)
- Hel89B (Helicase 89B)
- vvl (ventral veins lacking)
- Dredd (Death related ced-3/Nedd2-like caspase)
- Parp1 (Poly-(ADP-ribose) polymerase 1)
